Organism: Drosophila melanogaster
Source: Gene Ontology annotations
Aspect: molecular function
Evidence codes: IDA direct assay; IPI physical interaction; ISS sequence or structural similarity

Genes annotated directly (2):
- ImpL2 (Ecdysone-inducible gene L2): enables, IPI with Ilp2 PMID:18412985; IPI with Ilp5 PMID:20974844; IPI with Ilp2 PMID:23307869; IPI with Ilp6 PMID:23307869; 4 more
- InR (Insulin-like receptor): enables, IPI with Ilp5 PMID:20974844; IPI with Ilp2 PMID:29491510; ISS

GO term: insulin binding
Binding to insulin, a polypeptide hormone produced by the islets of Langerhans of the pancreas in mammals, and by the homologous organs of other organisms.
Identifier: GO:0043559
Parent terms: is a protein binding; is a peptide hormone binding
